Cell type: Myeloid cell, Kidney
Species: Homo sapiens
Database: CellMarker 2.0
Cell Ontology: CL:0000763
Papers: Urine Proteomics and Renal Single-Cell Transcriptomics Implicate Interleukin-16 in Lupus Nephritis. Arthritis & rheumatology (Hoboken, N.J.) 2021 (PMID 34783463)
Tissue: Kidney
Condition: normal

Marker genes (3):
- CD4 (CD4 molecule): experiment (PMID 34783463)
- IL1B (interleukin 1 beta): experiment (PMID 34783463)
- LYZ (lysozyme): experiment (PMID 34783463)
